Organism: Caenorhabditis elegans
Source: Alliance of Genome Resources curated wild-type expression

Genes expressed here (37):
- zfh-2 (Zinc Finger and Homeobox;Zinc finger homeobox protein 4;Zinc finger protein): (L4 larva Ce, expression assay) PMID:32814896
- vab-3 (Paired box protein 6 homolog): (L4 larva Ce, in situ reporter) PMID:32814896
- lin-39 (Homeobox protein lin-39): (Nematoda Life Stage, in situ reporter) PMID:35226663; (L4 larva Ce, in situ reporter) PMID:32814896; 1 more
- ceh-82 (Homeobox domain-containing protein): (L4 larva Ce, in situ reporter) PMID:32814896
- cho-1 (High-affinity choline transporter 1): (Nematoda Life Stage, in situ reporter) PMID:26705699
- ceh-74 (Homeobox domain-containing protein): (L4 larva Ce, in situ reporter) PMID:32814896
- efn-2 (Ephrin RBD domain-containing protein): (Nematoda Life Stage, in situ reporter) PMID:23979582
- ceh-89 (Homeodomain-only protein): (L4 larva Ce, expression assay) PMID:32814896
- ceh-21 (Homeobox protein ceh-21): (L4 larva Ce, in situ reporter) PMID:32814896
- crim-1 (Cysteine-rich motor neuron 1 protein;Cysteine-rich motor neuron 1 protein-like): (Nematoda Life Stage, in situ reporter) PMID:17869238
- ceh-58 (Homeobox domain-containing protein): (L4 larva Ce, expression assay) PMID:32814896
- acr-5 (Acetylcholine receptor subunit alpha-type acr-5): (Nematoda Life Stage, in situ reporter) PMID:33378642
- ceh-48 (One cut domain family member): (L4 larva Ce, in situ reporter) PMID:32814896
- ceh-20 (Homeobox protein ceh-20): (L4 larva Ce, expression assay) PMID:32814896
- ceh-88 (Homeobox domain-containing protein): (L4 larva Ce, in situ reporter) PMID:32814896
- exc-7 (RRM domain-containing protein): (newly molted young adult hermaphrodite Ce, expression assay) PMID:32550450
- ceh-100 (Homeobox domain-containing protein): (L4 larva Ce, expression assay) PMID:32814896
- ace-2 (Carboxylic ester hydrolase): (Nematoda Life Stage, in situ reporter) PMID:26705699
- cfi-1 (AT-rich interactive domain-containing protein cfi-1): (Nematoda Life Stage, in situ reporter) PMID:28677525
- lin-41 (Protein lin-41): (Nematoda Life Stage, expression assay) PMID:35622497
- unc-129 (BMP-like protein unc-129): (adult Ce, in situ reporter) PMID:28677525; (Nematoda Life Stage, in situ reporter) PMID:22699897; 2 more
- ceh-39 (Homeobox protein ceh-39): (L4 larva Ce, in situ reporter) PMID:32814896
- unc-17 (Vesicular acetylcholine transporter unc-17): (Nematoda Life Stage, in situ reporter) PMID:26705699
- mab-5 (Homeobox protein mab-5): (Nematoda Life Stage, in situ reporter) PMID:35226663; (L4 larva Ce, in situ reporter) PMID:32814896
- ceh-38 (Homeobox protein ceh-38;One cut domain family member): (L4 larva Ce, in situ reporter) PMID:32814896
- ceh-18 (Homeobox protein ceh-18;POU domain protein): (L4 larva Ce, in situ reporter) PMID:32814896
- dbl-1 (Protein dbl-1): (Nematoda Life Stage, in situ reporter) PMID:9847238
- acr-2 (Acetylcholine receptor subunit beta-type acr-2): (Nematoda Life Stage, in situ reporter) PMID:33378642
- unc-8 (Degenerin unc-8): (Nematoda Life Stage, in situ reporter) PMID:33378642
- flp-3 (TPLGTMRF-amide): (dauer larva Ce, in situ reporter) PMID:33378642
- vab-7 (Homeobox protein vab-7): (Nematoda Life Stage, immunohistochemistry) PMID:11861469; (L4 larva Ce, expression assay) PMID:32814896
- unc-3 (Transcription factor unc-3): (Nematoda Life Stage, expression assay) PMID:31902393
- ceh-41 (Homeobox domain-containing protein): (L4 larva Ce, in situ reporter) PMID:32814896
- ceh-44 (Homeobox protein cut-like ceh-44): (L4 larva Ce, expression assay) PMID:32814896
- nsy-7 (Transcription factor nsy-7): (L4 larva Ce, in situ reporter) PMID:32814896
- unc-62 (Homeobox protein unc-62): (L4 larva Ce, in situ reporter) PMID:32814896
- ceh-30 (Homeobox protein ceh-30): (L4 larva Ce, in situ reporter) PMID:32814896

Structure: DB6
Ventral cord motor neurons, innervate dorsal muscles
Identifier: WBbt:0004841
Parent terms: is a DB neuron; is a ventral cord neuron
